Transcription factor: PCGF1 (polycomb group ring finger 1)
Organism: Homo sapiens
Source: TFLink, small- and large-scale evidence

Targets (489):
NADK GGH ARHGEF10 KIF1B CFAP97 NELFA RUNX1 XPC SUPT4H1 P3H3 PTDSS1 SPECC1L PLEKHA8 MICAL1 TMEM268 CCNYL1 BEND6 RPP25L NAB1 DCBLD1 LPGAT1 SLC20A2 PARP6 TTL RHEB
POFUT4 DNMT3B PYGL MTCL2 GPBP1 SEPHS1 PPP2R5B PAX6 GALNT1 WDR41 GGCX ZNF670 RASGRP2 RNF19B SLC43A1 KAT2B MSANTD2 CA8 VIM GK5 NMT2 GNB2 STAP2 TATDN2 PUSL1
MXD4 MICALL1 OSGIN2 BCR SYDE2 AHDC1 EMD LIMD2 VPS37D SEMA3F PFKL TNK2 CEP250 SDCBP SLC2A8 RAB1B PLEKHO1 DNMBP CRLF1 SLC6A8 CDC42BPA VPS26B DOK1 INTS15 PSMG2
INKA2 MTURN TAF4 GNG7 SMIM19 SC5D ZC3H12A MEAF6 ARL6IP6 E2F7 JUND RPL7 RNF170 DUSP8 ASIC1 BCL7A PHACTR2 C11orf68 ATXN7L3 PIGW TRMT2A GDF5 RAB40B SRRM3 HES2
ZNF891 ARVCF PRR12 ZNF324B LRP10 DCPH1 TRPC1 CTBP1 KCNQ4 PPARA LDHA GARNL3 PFKFB2 EFNB2 UCHL5 VASP SLC66A1 DRAP1 TAL1 SLC35E1 ID3 NARS2 RANBP1 TBL1XR1 MLF1
LSM3 BTNL9 TBC1D1 PPP1R13B FAM216A VPS26A FSTL3 IRX5 AQP3 FNBP1 GABBR1 RRP8 SLC4A1AP PURA KDF1 CLCN2 ZNF280D ZNF709 TONSL PPP3CA SLC10A4 CCDC138 CALM1 NDST1 CDK5R1
AHNAK DOK4 PDSS2 RAD51C MARCHF8 HOOK3 PELI3 DHRS11 CALU CDC14B DDX20 EPC2 PAOX ANKRD13B VAMP8 PPP5D1P C2CD2 BMP8A MED13L GPN3 DMTN GPI PARP10 PI4KA PPP3CB
NR3C2 RNF141 SLC39A8 GLIPR2 ZNF670-ZNF695 IRF2BP2 CYP46A1 PITX3 TEDC1 BNIP3 IL17RA SNAI3 AMZ2 MAFF CD24 MISP3 TCAIM GAB2 GCSH CDYL CDK6 BSDC1 TMEM123 SNX25 SOCS3
CTNNA1 SGMS1 DNM1 SLC2A4RG ACBD4 KLF4 SACK1H SLC22A31 NRBP2 YPEL1 SGK3 BAIAP2 TIGAR CPEB2 EGLN3 ACVR2A NALF1 NKTR ANO8 NOTUM PTCH1 GARRE1 VPS28 ULK4 AKAP1
ZNF248 USF2 PLEKHH2 UPP2 CLIP2 MAPK15 TCF7 TNRC6C MTMR10 CDKN1C ANXA6 RAP1GAP PIGC PIGP USP25 USP46 AKT1 THEM6 CALM3 FRS3 RCOR3 SIAH1 STK17B ZNF277 PHF10
TOR1B NUDT16L1 SETD7 TMPPE KHDRBS3 RBM43 CDH24 CTSD CASP9 TTC3 SPRED2 ZMYM2 SLC30A3 ABCF1 BCAP29 LONRF1 SOCS2 ANXA4 GRINA B4GALT7 IQGAP3 CILK1 SYT7 RAPGEFL1 TEAD1
POFUT2 AKAP8 ATP1B2 ABLIM3 WDR91 MTERF3 NANOS1 DST TULP4 VWA1 PINK1 RBPJ SUN1 TENT4A C6orf136 MAN1A2 PNPLA8 ZFTRAF1 MFSD1 RCN1 YOD1 SEC22C ARID1B L3MBTL3 MRPL11
MEX3A MAP3K8 KCTD15 JADE1 SP3 ERBB3 GFOD1 PIGU TGIF2 GTPBP3 RRN3 BBLN RXRA PLEC ATP1A1 SNAP29 CKB ZNF775 DEF8 IMMT RO60 ARRB1 KIFC2 FBXO31 VDR
NUDT3 ZBTB46 LLGL2 ACAP3 COPRS PHAF1 MEGF9 ACVR1 PFKP ITPR3 CLTCL1 WDR27 PRELID2 DPY19L1 URGCP BMI1 ADORA2A C6orf120 ACBD7 FYN DCUN1D1 STIM2 TRIB1 PRELID3A MDH2
RMND1 B4GALNT1 TEX14 RNF19A GLB1 BAHD1 CNOT11 MIEF2 TM7SF3 LIMK1 GALNT12 SLC25A28 ATF3 ACAT1 FBRSL1 VPS13D TBC1D8 NFIB DCTN1 ILK TCF19 NAV2 PACSIN2 MYO19 FSCN1
ARHGEF19 CALM2 SFXN5 TLNRD1 CRELD1 GNB4 PPP1R26 ZNF318 ZBTB18 BHLHE40 AKR7A2 ATXN7L1 RDH10 PSMA7 WWC2 MCM3AP SRA1 POMGNT2 TRIM33 SS18L1 CRAMP1 CDHR2 UGCG HBEGF DGKA
PLCG2 AK4 ZNF512B PPFIA3 MIDEAS MAFA B3GNT5 ANXA2 SDF2L1 ATP6V0E2 ESPN MPHOSPH6 MED15 GAA RHOG MAP3K3 PPP1R14B PIK3R1 PRPF40A YBEY POLR2H RHPN2 TOR3A APOLD1 PNCK
GIT1 IFFO2 REPIN1 PRKAG2 SNX24 MYCL RASGEF1C PPP1R3E GINS2 NOL4L IQANK1 MVD SUPT7L EPHX1 ISYNA1 FGFRL1 TPPP SNX30 GADD45B TGIF2-RAB5IF NCAPD3 SSH2 KMT5B LIN9 KCNJ11
PHLDA2 STK35 MAPKBP1 AXIN2 N4BP2 ZSWIM6 PARP4 ZEB1 ZNF10 DNAJC16 PLCB2 CAMSAP2 MIDN PHF19 SLC25A33 NFATC1 CDHR3 GLI4 IL6ST CCHCR1 FN3K SSBP4 ADAM15 ADAMTSL4 TRNP1
ZMIZ1 CRBN NOSIP VHL CASZ1 PCGF1 MLXIPL TDRKH USP45 CPAMD8 SUB1 ARHGAP21 PLAGL1 GPD1L
